Organism: Homo sapiens
Source: miEAA, miRTarBase mature

microRNAs (59):
- hsa-miR-105-5p
- hsa-miR-125a-3p
- hsa-miR-1910-3p
- hsa-miR-25-5p
- hsa-miR-2682-5p
- hsa-miR-30a-5p
- hsa-miR-30b-5p
- hsa-miR-30c-5p
- hsa-miR-30d-5p
- hsa-miR-30e-5p
- hsa-miR-3160-3p
- hsa-miR-3164
- hsa-miR-3178
- hsa-miR-32-5p
- hsa-miR-34a-5p
- hsa-miR-34b-5p
- hsa-miR-34c-5p
- hsa-miR-3614-5p
- hsa-miR-372-5p
- hsa-miR-377-5p
- hsa-miR-4293
- hsa-miR-4487
- hsa-miR-449a
- hsa-miR-449b-5p
- hsa-miR-449c-5p
- hsa-miR-4506
- hsa-miR-455-3p
- hsa-miR-4691-3p
- hsa-miR-4704-5p
- hsa-miR-4747-5p
- hsa-miR-4786-5p
- hsa-miR-484
- hsa-miR-5196-5p
- hsa-miR-552-3p
- hsa-miR-558
- hsa-miR-6086
- hsa-miR-617
- hsa-miR-6499-3p
- hsa-miR-6505-3p
- hsa-miR-6511a-5p
- hsa-miR-6516-5p
- hsa-miR-658
- hsa-miR-6720-3p
- hsa-miR-6729-3p
- hsa-miR-676-5p
- hsa-miR-6771-3p
- hsa-miR-6795-3p
- hsa-miR-6808-5p
- hsa-miR-6820-3p
- hsa-miR-6826-3p
- hsa-miR-6849-3p
- hsa-miR-6887-3p
- hsa-miR-6893-5p
- hsa-miR-7156-3p
- hsa-miR-7848-3p
- hsa-miR-7853-5p
- hsa-miR-92a-3p
- hsa-miR-92b-3p
- hsa-miR-940

microRNA set: MAST3
